ZNF44 (zinc finger protein 44)
Homo sapiens, ChEA3 tissue library, breast

Content: genes co-expressed with the factor in samples of this tissue

Co-expressed genes (300):
RP11-113C12.4, LAMTOR3P2, AMER2, FAM163A, ZNF548, ZMYM6, OR2A14, AGGF1P8, RNASE11, MTND2P3, RP11-79J24.1, RP11-444B24.2, C12orf56, RP11-1324A7.2, FAUP2, RP11-655B23.1, FLVCR1, RP11-667K14.8, OR4C9P, RP11-281O15.5, RP11-756D7.1, TRAV8-3, ARL4AP1, NXT1P1, RP11-368M16.8,
HIGD2B, PMS2P11, RP11-552E4.3, SUCLG2P2, AGGF1P7, RBMXL1, ATP1B3P1, RP11-262M14.2, RP11-381O7.3, RP11-271K11.1, GPR75, ZNF101, HSP90AA5P, LSM3P4, RPS27AP14, RPL5P19, CTD-3214H19.12, SEC14L3, USP11, RP11-382D8.3, RBMXP1, PSMD11, ZNF663P, RP1-15D7.1, PLEKHA3P1,
PPP6R2P1, OR2A25, RP11-129H15.4, OR4A49P, PSMA6P1, RRN3P1, DEFB108B, AC105443.2, TEX13A, ACTBP12, AGGF1P4, TOX4P1, ZNF382, RP11-74M13.5, IGHV3-35, SETD1A, AGGF1P5, TBC1D29P, EBLN2, KRT8P17, CTD-3222D19.2, FAUP1, PRMT1P1, ZNF529, ODAD1,
BTBD6P1, CARMIL3, NXT1, RPL7P56, ARHGDIG, PRKD2, CTD-2014N11.1, AC131097.4, FBXW4P1, CALN1, RP11-762H8.2, GYPE, OR2A12, ZNF17, FNTB, RINL, RBM48, CDK5RAP1, FAM131A, SUPT20HL2, RIMS1, RP11-162O14.1, RP11-162O14.2, RP11-126O22.6, USP16,
PECR, S1PR4, ARL8A, FAM27D1, CFAP299, RP11-182N22.7, SACK1C, HAVCR1, HSFY1, AC002400.1, DUS3L, RP11-213G2.5, RP11-798G7.4, GGNBP1, HLA-T, POLN, RP11-325E5.4, PINLYP, NFATC3, DDX39A, GABRG3, RP11-34P1.1, RP11-718B12.1, PSAT1P2, RFC5,
SYCP2L, AC096582.9, TRAV9-2, XRRA1, RP11-383G6.4, LRIT3, GDPD4, SMIM21, VSTM4, KDM2B, TRIM60, BMS1P17, SLC5A7, ZNF233, CTC-484M2.1, FDXACB1, RP11-126O22.8, RP11-33O4.2, RPH3A, NBPF17P, RP11-23E10.4, RPL7P50, RP11-382D8.5, AC129778.2, MTND1P10,
TSSK2, RP11-435I10.3, CTD-2265D6.2, LILRA2, RP11-548H18.2, TPT1P3, TRIM33, RP11-543B16.2, RP11-468E2.4, SYTL4, RPL23AP87, NR2C1, APBA2, CYP3A43, ZNF404, RP11-390M11.1, USP9YP21, HAUS6P1, PRELID1P1, RP11-621K7.1, RPL13AP23, CTD-2651B20.4, UBE2Q2P2, RPL32P9, BRD8,
ACADL, NR4A2, MTND4P30, POMZP3, COPS7B, THOC5, MAP7D2, UBE2FP1, RP11-995C19.2, MTCO1P11, LRRIQ1, CAMKMT, JMY, OR7D2, PLA2G2C, AC016734.2, AC009414.1, IRF9, NBPF12, NPM1P43, RP11-380N8.6, GFRAL, RP11-253E3.1, NANOGNB, PTGES3L,
FOXI2, NHEJ1, CH17-60O17.11, IGHVII-44-2D, KRT84, DDX50P1, EP300, FUT3, IGHVII-28-2, THOC1, GUK1, AGGF1P6, KCNJ10, VAX1, CEP41, PABPC1P11, FAM117B, RBMXP4, KRTAP9-6, NOL9, PM20D1, KLHL8, DIPK1C, RPGRIP1L, MID1IP1,
RP11-318K12.1, HSPA8P4, CCR4, ZNF99, RP11-368M16.9, NPY6RP, CALM1P2, RP11-627K11.1, CYLD, CIMIP4, RP11-314A20.1, THAP2, PIGL, HSPD1P3, STK31, RP4-734P14.4, ACIN1, TUBB8P10, SLC9A4, BTBD6, GPR63, PCDHA13, RP11-393N4.2, FAM182B, TAS1R1,
CALM1P1, TSSK3, PHLPP1, RPSAP13, GPAA1P2, ZNF568, SYTL3, RGS12, LRRC74BNL, ABCB9, XYLB, ZNF169, CDC14A, GDI2P1, SLC25A19, SLC25A34, VWA3B, EIF3FP1, TOGARAM1, TRBC2, GRIN3B, ANKRD62, OTUD7A, CTD-2521M24.4, ZNF724,
RP11-574M7.1, PMCHL2, RGS22, DNAH7, CFAP107, RFXANK, RPSAP49, CTD-3105H18.14, FERRY3, CYSLTR2, GLRA2, CCR8, KCNV1, LGMNP1, OR10G7, OAZ3, APBA3, SERPINA13P, VN1R20P, LRRC2, SYT5, MAP3K15, ZFP37, CH17-53B9.4, DPP3P1
